GO term: bundle of His development
Species: Rattus norvegicus
Database: Gene Ontology annotations
Description: The process whose specific outcome is the progression of the bundle of His over time, from its formation to the mature structure. The bundle of His is part of the His-Purkinje system that transmits signals from the AV node to the cardiac Purkinje fibers.
Identifier: GO:0003166
Synonyms: atrioventricular bundle development
Parent terms: is a ventricular cardiac muscle tissue development; part of His-Purkinje system development
Child terms with annotated genes: atrioventricular bundle cell differentiation (3)
Aspect: biological process
Evidence codes: ISO sequence orthology

Genes annotated directly (3):
- Id2 (inhibitor of DNA binding 2): acts upstream of or within, ISO
- Tbx5 (T-box transcription factor 5): acts upstream of or within, ISO | involved in, ISO
- Nkx2-5 (NK2 homeobox 5): acts upstream of or within, ISO

Further genes annotated to more specific terms (2):
Irx3, Tbx3
